MATN1 (Homo sapiens): relations recorded in MSigDB transcription factor motif sets

MATN1 has its expression controlled by GATA1; GATA6; PAX4; PTF1A; REPIN1; RUNX1; TCF3.